Organism: Mus musculus
Source: CellMarker 2.0
Tissue: Lung
Condition: normal

Marker genes (5):
- Cd69 (CD69 antigen): experiment (PMID 35260804)
- Nfkbid (nuclear factor of kappa light polypeptide gene enhancer in B cells inhibitor, delta): experiment (PMID 35260804)
- Itgae (integrin alpha E, epithelial-associated): reported as CD103; experiment (PMID 31105692)
- Fosb (Fos B proto-oncogene, AP-1 transcription factor subunit): experiment (PMID 35260804)
- Brd2 (bromodomain containing 2): experiment (PMID 35260804)

Cell type: Tissue resident memory T(TRM) cell, Lung
Papers: Th2-T RMs Maintain Life-Long Allergic Memory in Experimental Asthma in Mice. Frontiers in immunology 2019 (PMID 31105692) | Clonotypic analysis of protective influenza M2e-specific lung resident Th17 memory cells reveals extensive functional diversity. Mucosal immunology 2022 (PMID 35260804)
